Organism: Mus musculus
Source: MSigDB 2026.2.Mm, Mammalian Phenotype Ontology

Members (63):
- Ptgis (prostaglandin I2 (prostacyclin) synthase)
- Sos1 (SOS Ras/Rac guanine nucleotide exchange factor 1)
- Nf1 (neurofibromin 1)
- Ptger4 (prostaglandin E receptor 4 (subtype EP4))
- Abca5 (ATP-binding cassette, sub-family A member 5)
- Pikfyve (phosphoinositide kinase, FYVE type zinc finger containing)
- Abca12 (ATP-binding cassette, sub-family A member 12)
- Gys1 (glycogen synthase 1, muscle)
- Bag5 (BCL2-associated athanogene 5)
- Adipoq (adiponectin, C1Q and collagen domain containing)
- Casz1 (castor zinc finger 1)
- Hey2 (hairy/enhancer-of-split related with YRPW motif 2)
- Gbe1 (1,4-alpha-glucan branching enzyme 1)
- Jun (Jun proto-oncogene, AP-1 transcription factor subunit)
- Pecam1 (platelet/endothelial cell adhesion molecule 1)
- Myh10 (myosin, heavy polypeptide 10, non-muscle)
- Tmem38b (transmembrane protein 38B)
- Trex1 (three prime repair exonuclease 1)
- Tfap2b (transcription factor AP-2 beta)
- Gnmt (glycine N-methyltransferase)
- Aplnr (apelin receptor)
- Runx2 (runt related transcription factor 2)
- Spta1 (spectrin alpha, erythrocytic 1)
- Col5a2 (collagen, type V, alpha 2)
- Kras (Kras proto-oncogene, GTPase)
- Cbs (cystathionine beta-synthase)
- Lif (leukemia inhibitory factor)
- Serpinc1 (serine (or cysteine) peptidase inhibitor, clade C (antithrombin), member 1)
- Setd2 (SET domain containing 2)
- Apela (apelin receptor early endogenous ligand)
- Ccn3 (cellular communication network factor 3)
- Ldb3 (LIM domain binding 3)
- Tspan12 (tetraspanin 12)
- Epha3 (Eph receptor A3)
- Slit3 (slit guidance ligand 3)
- Bcar1 (breast cancer anti-estrogen resistance 1)
- Scn5a (sodium channel, voltage-gated, type V, alpha)
- Cfh (complement component factor h)
- Phox2b (paired-like homeobox 2b)
- Rap1gds1 (RAP1, GTP-GDP dissociation stimulator 1)
- Pros1 (protein S (alpha))
- Edn2 (endothelin 2)
- Epas1 (endothelial PAS domain protein 1)
- Erg (ETS transcription factor)
- Mecom (MDS1 and EVI1 complex locus)
- Nos3 (nitric oxide synthase 3, endothelial cell)
- Clec1b (C-type lectin domain family 1, member b)
- Pnpla2 (patatin-like phospholipase domain containing 2)
- Th (tyrosine hydroxylase)
- Plg (plasminogen)
- Ace2 (angiotensin converting enzyme 2)
- Flvcr2 (feline leukemia virus subgroup C cellular receptor 2)
- Ndp (Norrie disease (pseudoglioma) (human))
- Lrp5 (low density lipoprotein receptor-related protein 5)
- Dnm1l (dynamin 1-like)
- Abca3 (ATP-binding cassette, sub-family A member 3)
- Lpl (lipoprotein lipase)
- Cxcr4 (C-X-C motif chemokine receptor 4)
- Pik3ca (phosphatidylinositol-4,5-bisphosphate 3-kinase catalytic subunit alpha)
- Pdlim7 (PDZ and LIM domain 7)
- Shc1 (src homology 2 domain-containing transforming protein C1)
- Slc14a2 (solute carrier family 14 (urea transporter), member 2)
- Morf4l1 (mortality factor 4 like 1)

Set: MP_BLOOD_VESSEL_CONGESTION
obstruction of the normal flux of blood within the blood vessel network
Exact source: MP:0000255
